MP_ABNORMAL_INTERLEUKIN_13_SECRETION
Mus musculus, MSigDB 2026.2.Mm, Mammalian Phenotype Ontology

anomaly in the production or release of a cytokine synthesized by T-cells that produces proliferation, immunoglobulin isotype switching, and immunoglobulin production by immature B-cells, and appears to play a role in regulating inflammatory and immune responses

Exact source: MP:0008671

Members (52):
Atf3, Bhlhe41, Ccr1, Ccr4, Ccrl2, Cd300a, Cd300lf, Chi3l1, Chia1, Cish, Dusp4, Exph5, Fbn1, Flg, Fpr2, Gpr84, Havcr1, Hrh1, Il13, Il17b, Il17ra, Il17rb, Il19, Il21r, Il25,
Il4, Itk, Lig4, Lpar2, Mefv, Mmp9, Ms4a4a, Muc2, Nfatc2, Nfatc2ip, Nfil3, Nme2, Pou2af1, Prkcq, Rad50, Retnla, Rgs16, Rnf128, Rsad2, Sdc1, Sirt7, Socs4, Stim1, Tmem219, Tnfrsf21,
Tnfsf13, Tslp
